GO term: toll-like receptor signaling pathway
Species: Gallus gallus
Database: Gene Ontology annotations
Description: The series of molecular signals initiated by a ligand binding to a toll-like receptor of a target cell. Toll-like receptors directly bind pattern motifs from a variety of microbial sources to initiate an innate immune response.
Identifier: GO:0002224
Synonyms: TLR signaling pathway; toll-like receptor signalling pathway
Parent terms: is a pattern recognition receptor signaling pathway
Child terms with annotated genes: MyD88-dependent toll-like receptor signaling pathway (5); MyD88-independent toll-like receptor signaling pathway (6); TIRAP-dependent toll-like receptor signaling pathway (1); toll-like receptor TLR1:TLR2 signaling pathway (1); toll-like receptor TLR6:TLR2 signaling pathway (1)
Aspect: biological process
Evidence codes: IBA biological aspect of ancestor; IEA electronic annotation; NAS non-traceable author statement; TAS traceable author statement

Genes annotated directly (9):
- CHUK (component of inhibitor of nuclear factor kappa B kinase complex): involved in, TAS PMID:12814703
- IRF7 (interferon regulatory factor 7): involved in, NAS PMID:19776194
- MAPKAPK2 (MAPK activated protein kinase 2): involved in, IBA; IEA
- MYD88 (MYD88 innate immune signal transduction adaptor): involved in, TAS PMID:12814703; NAS PMID:19776194
- TLR16 (toll like receptor 16): involved in, IEA; IBA
- TLR2A (toll like receptor 2A): involved in, NAS PMID:19776194; IEA; IBA
- TLR2B (toll like receptor 2B): involved in, NAS PMID:19776194; IEA; IBA
- TLR5 (toll like receptor 5): involved in, IEA; IBA
- TRAF6 (TNF receptor associated factor 6): involved in, TAS PMID:12814703; NAS PMID:19776194

Genes annotated directly: involved in, IEA (7):
- UNC93B1 (unc-93 homolog B1, TLR signaling regulator)
- TLR4 (toll like receptor 4)
- LY96 (lymphocyte antigen 96)
- TLR3 (toll like receptor 3)
- NFKBIZ (NFKB inhibitor zeta)
- RPS6KA3 (ribosomal protein S6 kinase A3)
- MAPKAPK3 (MAPK activated protein kinase 3)

Genes annotated directly: involved in, IBA (4):
- LRRC19 (leucine rich repeat containing 19)
- TLR15 (toll like receptor 15)
- TLR21 (toll like receptor 21)
- TLR17 (toll like receptor 17)

Further genes annotated to more specific terms (7):
HSPD1, PRKCE, RAB11FIP2, RELA, TICAM1, TIRAP, TNIP3
